Disease: Neurodevelopmental Disorder with Epilepsy, Cataracts, Feeding Difficulties, and Delayed Brain Myelination
Species: Homo sapiens
Database: Rat Genome Database disease ontology annotations
Description: A syndromic form of severe to profound intellectual disability with onset of delayed psychomotor development and seizures in infancy. Additional features include hypotonia, feeding difficulties resulting in failure to thrive, and inability to speak or walk. Brain imaging shows cerebral atrophy and delayed myelination. (OMIM)
Identifier: DOID:9004290
Synonyms: NACC1-RELATED CONDITION; NACC1-RELATED DISORDER; NECFM
Parent terms: is a epilepsy; is a cataract; is a eating disorder; is a Neurodevelopmental Disorders; is a Nervous System Malformations; is a Hereditary Central Nervous System Demyelinating Diseases
Evidence codes: IAGP association of genotype and phenotype

Genes annotated directly (1):
- NACC1 (nucleus accumbens associated 1): IAGP from ClinVar; IAGP from OMIM; IAGP from ClinVar PMID:25741868; 1 more
